# interstitial cystitis

Organism: Xenopus tropicalis
Source: Alliance of Genome Resources disease annotations
Evidence codes: IEA electronic annotation

A condition with recurring discomfort or pain in the URINARY BLADDER and the surrounding pelvic region without an identifiable disease. Severity of pain in interstitial cystitis varies greatly and often is accompanied by increased urination frequency and urgency.

Associated genes (24):
- hif1a (hypoxia inducible factor 1 subunit alpha): marker via orthology, IEA based on Hif1a (Rno)
- adrb2 (adrenoceptor beta 2): implicated via orthology, IEA based on ADRB2 (Hsa)
- mtor (mechanistic target of rapamycin kinase): marker via orthology, IEA based on MTOR (Hsa)
- crp.1 (C-reactive protein, pentraxin-related, gene 1): marker via orthology, IEA based on CRP (Hsa)
- vegfb (vascular endothelial growth factor B): marker via orthology, IEA based on Vegfa (Rno)
- apcs.2 (amyloid P component, serum, gene 2): marker via orthology, IEA based on CRP (Hsa)
- ngf (nerve growth factor): implicated via orthology, IEA based on NGF (Hsa) | marker via orthology, IEA based on NGF (Hsa), Ngf (Rno)
- cxcl2 (C-X-C motif chemokine ligand 2): marker via orthology, IEA based on Cxcl1 (Rno)
- mki67 (marker of proliferation Ki-67): marker via orthology, IEA based on MKI67 (Hsa)
- crp.2 (C-reactive protein, pentraxin-related, gene 2): marker via orthology, IEA based on CRP (Hsa)
- vcam1 (vascular cell adhesion molecule 1): marker via orthology, IEA based on VCAM1 (Hsa)
- ccnd1 (cyclin D1): marker via orthology, IEA based on Ccnd1 (Rno)
- mapk14 (mitogen-activated protein kinase 14): marker via orthology, IEA based on Mapk14 (Rno)
- erbb4 (erb-b2 receptor tyrosine kinase 4): marker via orthology, IEA based on Erbb4 (Rno)
- cxcl9 (C-X-C motif chemokine ligand 9): marker via orthology, IEA based on Cxcl10 (Rno)
- nrg1 (neuregulin 1): marker via orthology, IEA based on Nrg1 (Rno)
- nos2 (nitric oxide synthase 2): marker via orthology, IEA based on Nos2 (Rno)
- vegfa (vascular endothelial growth factor A): marker via orthology, IEA based on Vegfa (Rno)
- cxcl10 (C-X-C motif chemokine ligand 10): marker via orthology, IEA based on Cxcl10 (Rno)
- cdk2 (cyclin-dependent kinase 2): marker via orthology, IEA based on Cdk2 (Rno)
- apcs.3 (amyloid P component, serum gene 1): marker via orthology, IEA based on CRP (Hsa)
- aif1l (allograft inflammatory factor 1-like): marker via orthology, IEA based on Aif1 (Rno)
- erbb2 (erb-b2 receptor tyrosine kinase 2): marker via orthology, IEA based on Erbb2 (Rno)
- cdk6 (cyclin-dependent kinase 6): marker via orthology, IEA based on Cdk6 (Rno)

Identifier: DOID:13949
Synonyms: interstitial cystitides; painful bladder syndrome; ulcerative cystitis
Parent terms: is a cystitis
